Skin-t Cell
Homo sapiens, Enrichr library Tabula Sapiens

Set type: marker genes of a cell type
Resource: https://tabula-sapiens-portal.ds.czbiohub.org/

Genes (100):
B2M, BTG1, CXCR4, EEF1A1, EEF1D, EIF1, FAU, FTH1, FTL, GAPDH, HLA-A, HLA-B, IL7R, MT-ATP6, MT-CO1, MT-CO2, MT-CO3, MT-CYB, MT-ND1, MT-ND2, MT-ND3, MT-ND4, NACA, PABPC1, PTMA,
PTPRC, RACK1, RPL10A, RPL11, RPL12, RPL13A, RPL14, RPL15, RPL18, RPL18A, RPL19, RPL21, RPL22, RPL23A, RPL26, RPL28, RPL29, RPL3, RPL30, RPL32, RPL34, RPL35, RPL35A, RPL36, RPL37,
RPL37A, RPL38, RPL39, RPL41, RPL5, RPL6, RPL7A, RPL8, RPL9, RPLP0, RPLP1, RPLP2, RPS10, RPS13, RPS14, RPS15, RPS15A, RPS16, RPS18, RPS19, RPS2, RPS21, RPS23, RPS24, RPS25,
RPS26, RPS27, RPS27A, RPS28, RPS29, RPS3, RPS3A, RPS4X, RPS5, RPS6, RPS7, RPS8, RPS9, RPSA, SARAF, SRGN, TMSB10, TMSB4X, TPT1, TSC22D3, TXNIP, UBA52, VIM, ZFP36, ZFP36L2
